Organism: Homo sapiens
Source: singleCellBase
Tissue: Entorhinal cortex

Markers, PMID 31768052 (5):
- C1QB (complement C1q B chain)
- CSF1R (colony stimulating factor 1 receptor)
- CX3CR1 (C-X3-C motif chemokine receptor 1)
- HLA-DRA (major histocompatibility complex, class II, DR alpha)
- KCNQ3 (potassium voltage-gated channel subfamily Q member 3)

Cell type: Microglia cells, Entorhinal cortex
Papers: A single-cell atlas of entorhinal cortex from individuals with Alzheimer's disease reveals cell-type-specific gene expression regulation
